Relations of Homo sapiens IL17A in MSigDB transcription factor motif sets, through Pathway Commons

IL17A has its expression controlled by ESRRA; HOXA9; MEIS1; RUNX1; RUNX2; SREBF1; VSX1.